# GO0022008 neurogenesis

Organism: Homo sapiens
Source: miEAA, miRWalk GO mature

microRNAs (40):
- hsa-let-7d-5p
- hsa-miR-124-3p
- hsa-miR-125b-5p
- hsa-miR-1260b
- hsa-miR-1301-3p
- hsa-miR-132-3p
- hsa-miR-133a-3p
- hsa-miR-133b
- hsa-miR-141-3p
- hsa-miR-148b-3p
- hsa-miR-149-5p
- hsa-miR-16-2-3p
- hsa-miR-186-5p
- hsa-miR-192-5p
- hsa-miR-193b-3p
- hsa-miR-196a-5p
- hsa-miR-200a-3p
- hsa-miR-200b-3p
- hsa-miR-200c-3p
- hsa-miR-20a-5p
- hsa-miR-215-5p
- hsa-miR-221-3p
- hsa-miR-26b-5p
- hsa-miR-30a-5p
- hsa-miR-320a-3p
- hsa-miR-320b
- hsa-miR-324-3p
- hsa-miR-324-5p
- hsa-miR-335-5p
- hsa-miR-342-3p
- hsa-miR-346
- hsa-miR-34a-5p
- hsa-miR-374b-5p
- hsa-miR-429
- hsa-miR-542-5p
- hsa-miR-615-3p
- hsa-miR-7-5p
- hsa-miR-769-5p
- hsa-miR-877-3p
- hsa-miR-96-5p
